# D-glucuronate transmembrane transporter activity

Organism: Danio rerio
Source: Gene Ontology annotations
Aspect: molecular function
Evidence codes: IEA electronic annotation

Enables the transfer of D-glucuronate, the D-enantiomer of glucuronate, from one side of a membrane to the other.

Genes annotated directly (2):
- slc17a5 (solute carrier family 17 member 5): enables, IEA
- si:ch1073-513e17.1 (si:ch1073-513e17.1): enables, IEA

Identifier: GO:0042880
Parent terms: is a glucuronate transmembrane transporter activity
